regulation of translational initiation by eIF2 alpha phosphorylation (GO:0010998)
Homo sapiens, miEAA, GO Annotations indirect mature

microRNAs (12):
- hsa-miR-192-5p
- hsa-miR-208a-3p
- hsa-miR-208b-3p
- hsa-miR-215-5p
- hsa-miR-26b-5p
- hsa-miR-335-5p
- hsa-miR-3617-5p
- hsa-miR-3658
- hsa-miR-4282
- hsa-miR-499a-5p
- hsa-miR-641
- hsa-miR-7856-5p
